Organism: Homo sapiens
Source: Gene Ontology annotations
Aspect: biological process
Evidence codes: IBA biological aspect of ancestor; IDA direct assay; IEA electronic annotation; ISS sequence or structural similarity; NAS non-traceable author statement; TAS traceable author statement

Genes annotated directly (14):
- CDS1 (CDP-diacylglycerol synthase 1): involved in, NAS PMID:9806839
- GNAT2 (G protein subunit alpha transducin 2): involved in, NAS PMID:2534964
- GNGT2 (G protein subunit gamma transducin 2): involved in, NAS PMID:9286705
- NR2E3 (nuclear receptor subfamily 2 group E member 3): involved in, TAS PMID:10220376
- OPN1SW (opsin 1, short wave sensitive): involved in, TAS PMID:9089077; IEA; IBA
- OPN3 (opsin 3): involved in, NAS PMID:10234000; IBA
- OPN4 (opsin 4): involved in, IDA PMID:15674244; IDA PMID:35274137; IBA; IEA
- OPN5 (opsin 5): involved in, ISS; IBA; IEA
- PDC (phosducin): involved in, TAS PMID:8288249
- PLEKHB1 (pleckstrin homology domain containing B1): involved in, NAS PMID:10585447
- SLC24A2 (solute carrier family 24 member 2): acts upstream of, ISS (part of cellular response to high light intensity)
- SLC24A4 (solute carrier family 24 member 4): acts upstream of, ISS (part of cellular response to light stimulus; occurs in cone photoreceptor outer segment)
- TRPC3 (transient receptor potential cation channel subfamily C member 3): involved in, TAS PMID:9215637
- UNC119 (unc-119 lipid binding chaperone): involved in, TAS PMID:9538874

Genes annotated directly: involved in, IBA (7):
- CABP5 (calcium binding protein 5)
- CABP2 (calcium binding protein 2)
- RRH (retinal pigment epithelium-derived rhodopsin homolog)
- GPR52 (G protein-coupled receptor 52)
- CABP4 (calcium binding protein 4)
- GPR88 (G protein-coupled receptor 88)
- CABP1 (calcium binding protein 1)

Genes annotated directly: involved in, IEA; IBA (6):
OPN1MW, RHO, OPN1LW, OPN1MW3, RGR, OPN1MW2

Further genes annotated to more specific terms (13):
- ABCA4 (ATP binding cassette subfamily A member 4)
- GNA11 (G protein subunit alpha 11)
- GNAQ (G protein subunit alpha q)
- GNAT1 (G protein subunit alpha transducin 1)
- GNAT3 (G protein subunit alpha transducin 3)
- GRK1 (G protein-coupled receptor kinase 1)
- PDE6A (phosphodiesterase 6A)
- PDE6B (phosphodiesterase 6B)
- PDE6C (phosphodiesterase 6C)
- PDE6H (phosphodiesterase 6H)
- RGS9 (regulator of G protein signaling 9)
- RP1 (RP1 axonemal microtubule associated)
- SAG (S-antigen visual arrestin)

GO term: phototransduction
The sequence of reactions within a cell required to convert absorbed photons into a molecular signal.
Identifier: GO:0007602
Parent terms: is a signal transduction; is a detection of light stimulus
Child terms with annotated genes: phototransduction, visible light (20); phototransduction, UV (1); G protein-coupled opsin signaling pathway (15)
